tight junction
Homo sapiens, Harmonizome dataset GO Cellular Component Annotations 2015

An occluding cell-cell junction that is composed of a branching network of sealing strands that completely encircles the apical end of each cell in an epithelial sheet; the outer leaflets of the two interacting plasma membranes are seen to be tightly apposed where sealing strands are present. Each sealing strand is composed of a long row of transmembrane adhesion proteins embedded in each of the two interacting plasma membranes. (Gene Ontology, GO_0005923)

Link: http://amigo.geneontology.org/amigo/term/GO:0005923
Set type: cellular component

Genes (110):
- MPDZ (multiple PDZ domain crumbs cell polarity complex component)
- JAM3 (junctional adhesion molecule 3)
- ARHGAP17 (Rho GTPase activating protein 17)
- AMOT (angiomotin)
- MAGI3 (membrane associated guanylate kinase, WW and PDZ domain containing 3)
- CLDN20 (claudin 20)
- ECT2 (epithelial cell transforming 2)
- TBCD (tubulin folding cofactor D)
- PARD6A (par-6 family cell polarity regulator alpha)
- CLDN14 (claudin 14)
- CLDN25 (claudin 25)
- YBX3 (Y-box binding protein 3)
- CXADR (CXADR cell adhesion molecule)
- PARD3 (par-3 family cell polarity regulator)
- RPGRIP1L (RPGRIP1 like)
- CLDN10 (claudin 10)
- CLDN8 (claudin 8)
- F11R (F11 receptor)
- PARD3B (par-3 family cell polarity regulator beta)
- NPHP1 (nephrocystin 1)
- MPP7 (MAGUK p55 scaffold protein 7)
- CLDN6 (claudin 6)
- PMP22 (peripheral myelin protein 22)
- NPHP4 (nephrocystin 4)
- ESAM (endothelial cell adhesion molecule)
- PARD6G (par-6 family cell polarity regulator gamma)
- CCND1 (cyclin D1)
- MAGI1 (membrane associated guanylate kinase, WW and PDZ domain containing 1)
- CDH5 (cadherin 5)
- CLDN12 (claudin 12)
- TGFBR1 (transforming growth factor beta receptor 1)
- CLDN1 (claudin 1)
- DLG3 (discs large MAGUK scaffold protein 3)
- SYMPK (symplekin scaffold protein)
- CLDN2 (claudin 2)
- MARVELD2 (MARVEL domain containing 2)
- CLMP (CXADR like cell adhesion molecule)
- AOC1 (amine oxidase copper containing 1)
- CLDN7 (claudin 7)
- CLDN15 (claudin 15)
- CLDN23 (claudin 23)
- WNK3 (WNK lysine deficient protein kinase 3)
- CLDN19 (claudin 19)
- IGSF5 (immunoglobulin superfamily member 5)
- MAGI2 (membrane associated guanylate kinase, WW and PDZ domain containing 2)
- MARVELD3 (MARVEL domain containing 3)
- CLDN18 (claudin 18)
- SYNPO (synaptopodin)
- FRMD4A (FERM domain containing 4A)
- TJP2 (tight junction protein 2)
- CLDN22 (claudin 22)
- PATJ (PATJ crumbs cell polarity complex component)
- TJP1 (tight junction protein 1)
- CLDN3 (claudin 3)
- WNK4 (WNK lysine deficient protein kinase 4)
- VASP (vasodilator stimulated phosphoprotein)
- CLDN16 (claudin 16)
- RAP2B (RAP2B, member of RAS oncogene family)
- PLXDC1 (plexin domain containing 1)
- AMOTL1 (angiomotin like 1)
- STRN (striatin)
- ADCYAP1R1 (ADCYAP receptor type I)
- UBN1 (ubinuclein 1)
- CLDN5 (claudin 5)
- JAM2 (junctional adhesion molecule 2)
- RAP2C (RAP2C, member of RAS oncogene family)
- TRAF4 (TNF receptor associated factor 4)
- CGN (cingulin)
- LIN7A (lin-7 cell polarity scaffold A)
- LIN7B (lin-7 cell polarity scaffold B)
- OCLN (occludin)
- FZD5 (frizzled class receptor 5)
- CYTH1 (cytohesin 1)
- APC (APC regulator of Wnt signaling pathway)
- PRKCI (protein kinase C iota)
- EPCAM (epithelial cell adhesion molecule)
- PALS1 (protein associated with LIN7 1, MAGUK p55 family member)
- ASH1L (ASH1 like histone lysine methyltransferase)
- CRB3 (crumbs cell polarity complex component 3)
- CGNL1 (cingulin like 1)
- LIN7C (lin-7 cell polarity scaffold C)
- JAML (junction adhesion molecule like)
- CLDN11 (claudin 11)
- CLDN9 (claudin 9)
- RAB13 (RAB13, member RAS oncogene family)
- TMEM235 (transmembrane protein 235)
- POPDC1 (popeye domain cAMP effector 1)
- CLDN24 (claudin 24)
- TJP3 (tight junction protein 3)
- PARD6B (par-6 family cell polarity regulator beta)
- CDK4 (cyclin dependent kinase 4)
- POF1B (POF1B actin binding protein)
- CLDN4 (claudin 4)
- TJAP1 (tight junction associated protein 1)
- MICALL2 (MICAL like 2)
- NHS (NHS actin remodeling regulator)
- ARHGEF2 (Rho/Rac guanine nucleotide exchange factor 2)
- RIGI (RNA sensor RIG-I)
- DLG1 (discs large MAGUK scaffold protein 1)
- AMOTL2 (angiomotin like 2)
- VAPA (VAMP associated protein A)
- MTDH (metadherin)
- CLDN17 (claudin 17)
- FRMPD2 (FERM and PDZ domain containing 2)
- SHROOM2 (shroom family member 2)
- CTNNB1 (catenin beta 1)
- RAPGEF2 (Rap guanine nucleotide exchange factor 2)
- PRKCZ (protein kinase C zeta)
- ANK3 (ankyrin 3)
- CCDC85C (coiled-coil domain containing 85C)
